GO term: positive regulation of cholesterol storage
Species: Rattus norvegicus
Database: Gene Ontology annotations
Description: Any process that increases the rate or extent of cholesterol storage. Cholesterol storage is the accumulation and maintenance in cells or tissues of cholesterol, cholest-5-en-3 beta-ol, the principal sterol of vertebrates and the precursor of many steroids, including bile acids and steroid hormones.
Identifier: GO:0010886
Parent terms: is a positive regulation of lipid storage; is a regulation of cholesterol storage
Regulates: positively regulates cholesterol storage
Aspect: biological process
Evidence codes: IBA biological aspect of ancestor; IEA electronic annotation; ISO sequence orthology; ISS sequence or structural similarity

Genes annotated directly (4):
- Ehd1 (EH-domain containing 1): involved in, IEA; ISO
- Msr1 (macrophage scavenger receptor 1): involved in, IBA; ISO
- Scarb1 (scavenger receptor class B, member 1): involved in, ISS; ISO
- Srebf2 (sterol regulatory element binding transcription factor 2): acts upstream of, ISO | involved in, IBA

Genes annotated directly: involved in, ISO (6):
Apob Cd36 Cd36l1 LOC134486712 Lpl Mir144
